Organism: Homo sapiens
Source: Harmonizome dataset GeneRIF Biological Term Annotations
Set type: biological term
Association: gene-biological term associations from literature-supported statements describing functions of genes
Measurement: association by literature curation

Genes (1331):
A2M, ABCA4, ABCB1, ABCB4, ABCC1, ABCC10, ABCC2, ABCC3, ABCD1, ABCD2, ABCG2, ABI1, ABL1, ABTB1, ACADM, ACADS, ACADSB, ACAT1, ACE, ACE2, ACER2, ACHE, ACO2, ACP1, ACSBG2,
ADAM10, ADAM17, ADAM28, ADAM33, ADAM8, ADAMTS13, ADAMTS2, ADAMTS4, ADAMTS5, ADAR, ADH1C, ADRM1, ADSS2, AFAP1L2, AGK, AGPAT2, AICDA, AK1, AK4, AKR1B10, AKR1C2, AKR1D1, AKT1, AKT1S1, AKT2,
ALAD, ALB, ALDH7A1, ALK, ALKBH2, ALKBH3, ALKBH5, ALOX12, ALOX15B, ALOX5, ALOX5AP, ALOXE3, AMFR, AMOT, AMPH, AMY1A, ANAPC10, ANKRD2, ANLN, ANP32B, ANXA1, ANXA2, ANXA5, AOC3, AOX1,
APEX1, APH1A, APOB, APOBEC3G, APOC1, APP, APTX, AR, ARAP3, ARG1, ARG2, ARHGAP31, ARIH1, ARL8B, ARPC1B, ARPC5, ARSB, AS3MT, ASAH2, ASPA, ATAT1, ATF2, ATF5, ATF6, ATM,
ATMIN, ATP2C1, ATP5ME, ATR, ATRIP, ATXN3, AURKA, AURKB, AURKC, AWAT1, AWAT2, AXIN1, B3GAT1, B3GAT2, B3GAT3, B4GALT1, BACE1, BACE2, BAD, BAG3, BAG6, BAIAP2L1, BARD1, BAX, BCAR1,
BCAR3, BCAT2, BCHE, BCL2, BCL2L11, BCO1, BCO2, BCR, BDNF, BGN, BICD2, BID, BIRC7, BLM, BMP1, BRCA1, BRIP1, BSG, BST1, BTRC, BUB1, BUB1B, C1D, C1GALT1, C1S,
C3, C4A, C5, CA1, CA2, CALR, CAMK2D, CAND1, CAND2, CANX, CAP1, CAPN1, CAPN2, CAPN3, CARM1, CASP1, CASP10, CASP14, CASP2, CASP3, CASP6, CASP7, CASP8, CASP9, CAV1,
CBR1, CBR3, CCL3, CCN2, CCNB1, CCND1, CCND2, CCNT2, CCP110, CCT2, CD28, CD36, CD38, CDC20, CDC27, CDC45, CDC7, CDCA2, CDCP1, CDH1, CDH2, CDH5, CDK1, CDK11A, CDK2,
CDK4, CDK6, CDK7, CDKN1B, CDT1, CEBPB, CERK, CERT1, CES1, CES2, CFD, CFL1, CHAT, CHCHD4, CHEK1, CHEK2, CHIA, CHKB, CHST6, CHUK, CIDEA, CISH, CKAP2, CKAP4, CKM,
CLGN, CLIC4, CLNS1A, CLPP, CLPX, CLSPN, CLU, CMA1, CMPK1, CMYA5, CNGA1, CNOT12, CNOT6L, CNTROB, COL1A1, COMT, COPS5, CORIN, CPA6, CPAP, CPB2, CPD, CPM, CPOX, CPSF3,
CRAT, CREBBP, CRELD2, CRK, CRYAA, CRYAB, CS, CSF1, CSF1R, CSK, CSNK1A1, CSNK2A1, CSNK2B, CSTF2, CTDP1, CTDSP1, CTRC, CTSB, CTSC, CTSD, CTSG, CTSH, CTSK, CTSL, CTSS,
CTTN, CUL1, CUL2, CUL3, CUL4A, CUL4B, CUL5, CUL9, CXCL11, CXCL16, CXCR4, CYB5A, CYCS, CYLD, CYP11A1, CYP11B2, CYP17A1, CYP19A1, CYP1A1, CYP1A2, CYP21A2, CYP24A1, CYP27B1, CYP2A6, CYP2C19,
CYP2C8, CYP2C9, CYP2D6, CYP2E1, CYP2J2, CYP3A4, CYP3A5, CYP46A1, CYP51A1, CYP7B1, DAO, DAPK1, DAXX, DBF4, DBNL, DCAF1, DCK, DCLRE1A, DCLRE1B, DCUN1D1, DDB1, DDX11, DEAF1, DEF6, DENND1B,
DEPTOR, DFFB, DGAT1, DGKA, DGKE, DGKZ, DHX9, DICER1, DIO3, DLC1, DLG3, DLGAP5, DLL1, DMBT1, DMPK, DNA2, DNAJA2, DNAJB11, DNM1L, DNMT3B, DNPEP, DOCK7, DOK1, DPEP3, DPP4,
DPP8, DPYSL3, DRD4, DSG2, DTL, DUSP1, E2F1, ECE1, EDEM1, EEF1A1, EEF1D, EFNB1, EGFR, EGLN3, EHMT2, EIF2AK2, EIF4B, EIF4EBP1, ELAC2, ELANE, ELOB, ELOC, EME2, ENGASE, ENOPH1,
ENPEP, ENPP1, ENPP4, ENPP7, ENSA, EP300, EPHA2, EPHA3, EPM2A, EPS15, ERAP1, ERBB2, ERBB3, ERCC1, ERCC4, ERCC5, ERLEC1, ERLIN2, ERN1, ERO1A, ERP29, ESPL1, ESR1, EXOC7, EXOG,
EZH2, EZR, F10, F11, F13A1, F2, F2RL1, F3, F5, F7, F8, F9, FADD, FAN1, FANCI, FAP, FASN, FBXL3, FBXO42, FBXW5, FBXW7, FDPS, FECH, FEN1, FGA,
FGF2, FHIT, FLNA, FLNC, FLT3, FOLH1, FOXO1, FOXO3, FPGS, FPGT, FRAT2, FRS2, FTO, FUBP1, FURIN, FZR1, G6PD, GAB1, GABARAP, GAL, GAL3ST2, GAL3ST3, GAL3ST4, GALE, GALK1,
GALK2, GALNT1, GAPDH, GART, GBA1, GBA3, GBF1, GCG, GCK, GCM1, GCNT1, GDPD2, GFER, GGCX, GHR, GHRH, GINS2, GJA1, GJA4, GJA5, GLRX, GNAS, GNB3, GNRH1, GPI,
GPR37, GPX8, GRB10, GRHPR, GRIN2B, GRK2, GRK5, GSAP, GSK3A, GSK3B, GSN, GSR, GSTA1, GSTM1, GSTP1, GZMA, GZMB, H2AX, H2AZ1, H3C15, HADH, HAX1, HCK, HCLS1, HDAC4,
HDAC5, HDAC6, HDAC8, HDC, HECW2, HEPH, HGF, HGS, HHAT, HIF1A, HIF1AN, HLA-DOA, HLA-DOB, HLCS, HM13, HMBS, HMGB1, HMGCL, HMGCR, HMGN2, HNRNPU, HOGA1, HPSE, HSD11B1, HSD11B2,
HSD17B10, HSD17B4, HSD17B8, HSD3B1, HSD3B2, HSF1, HSP90AA1, HSP90AA2P, HSP90AB1, HSPA1A, HSPA5, HSPA8, HSPB1, HSPD1, HTL, HTRA1, HTRA2, HTT, HUWE1, HYAL4, IDE, IDH3B, IDO1, IER3, IFNA2,
IGF1, IGF1R, IGFBP3, IGFBP5, IKBKB, IKBKG, IL10, IL10RA, IL16, IL17A, IL1R1, IL6, ILK, INPP4B, INPPL1, INS, INSIG1, INSR, IPPK, IRAK1, IRAK2, IRAK4, IRF8, IRS1, IRS2,
IRS4, ISCU, ISG15, ITCH, ITFG1, ITGA3, ITGAL, ITGAV, ITGB1, ITGB2, ITGB6, ITIH1, ITIH2, ITK, ITPA, ITPR1, IVD, IYD, JAK2, KAT2A, KAT2B, KAT7, KATNA1, KBTBD13, KCNA3,
KCNA5, KCND2, KCND3, KCNJ1, KCNK3, KCNQ1, KDM1A, KDM3A, KDM8, KDR, KEAP1, KHDRBS1, KIDINS220, KIF5C, KIT, KLHL12, KLHL2, KLHL22, KLHL3, KLK3, KLK4, KLK5, KLK6, KLK8, KMT2A,
KMT5A, KMT5B, KMT5C, KPNA1, KRT8, KRTAP3-4P, LAMC2, LAP3, LAPTM5, LATS1, LATS2, LCK, LCLAT1, LDLR, LEP, LEPR, LGALS3, LGMN, LIPA, LIPF, LIPH, LMAN1, LMF1, LNPEP, LOC643387,
LONP1, LOXL3, LPO, LPP, LRAT, LRP1, LRRK2, LTA4H, LVRN, LYN, LYZ, MADCAM1, MAK, MAL, MALT1, MAN1B1, MANF, MAOA, MAOB, MAP2, MAP2K1, MAP2K6, MAP3K14, MAP3K5, MAP3K8,
MAPK1, MAPK14, MAPK3, MAPK6, MAPK8, MAPK9, MAPKAPK2, MAPRE1, MAPT, MARCKS, MARK3, MASP1, MASTL, MBD4, MBP, MBTPS1, MC3R, MCL1, MCM2, MCM7, MCMBP, MDM2, MDM4, MELK, MET,
METAP1, METAP2, MFN2, MGAM, MGLL, MGMT, MGRN1, MGST2, MIR181A1, MIR18A, MIR26A1, MIR96, MITF, MME, MMEL1, MMP1, MMP12, MMP14, MMP2, MMP26, MMP3, MMP7, MMP9, MOXD1, MPG,
MPO, MSH2, MSH6, MST1, MTM1, MTMR2, MTMR3, MTMR6, MTOR, MTRR, MTSS1, MUC1, MUC7, MUTYH, MYBBP1A, MYC, NAA10, NAA50, NAPEPLD, NAT1, NAT2, NCAM1, NCK1, NCSTN, NEDD4,
NEDD4L, NEDD8, NEIL1, NEK2, NEK6, NEU1, NEU2, NEWENTRY, NF1, NF2, NFAT5, NFE2L2, NFKB1, NFKBIA, NFS1, NISCH, NIT2, NNMT, NONO, NOS1, NOS2, NPAT, NPM1, NPSR1, NQO2,
NR1H4, NR3C1, NR3C2, NRP1, NSD1, NT5C2, NT5E, NT5M, NTHL1, NTMT1, NTRK1, NUDC, NUDT5, OAT, OGA, OGG1, OGT, OMA1, OPA1, OPTC, OSBP, OSBPL9, OTULIN, OXT, P2RY2,
P3H2, P4HA2, P4HB, PABPC1, PACSIN1, PADI2, PADI4, PAF1, PAFAH2, PAH, PAK1, PALLD, PANX1, PAPPA, PARN, PARP1, PARP10, PCNT, PCOLCE, PCYOX1, PDCD6IP, PDF, PDIA2, PDIA3, PDIA6,
PDK1, PDK2, PDZK1, PEBP1, PECAM1, PELI3, PEPD, PER1, PGAM1, PGAM5, PHB2, PHF20, PHGDH, PHOSPHO1, PHOSPHO2, PHYH, PI3, PI4KB, PIAS1, PIAS4, PIK3CB, PIK3CG, PIM1, PIM2, PIMREG,
PIN1, PIN4, PINK1, PITRM1, PKD1, PKLR, PKM, PKN1, PLA2G4A, PLA2G4C, PLAT, PLCB1, PLD2, PLG, PLK1, PLK2, PLK3, PLSCR1, PMVK, PNKP, PNLIPRP2, PNMT, PNP, PNPLA4, POLB,
POLE, POLG2, POLK, POLL, POLM, POLN, PON1, PON2, POR, POT1, PPARG, PPARGC1A, PPARGC1B, PPIA, PPIB, PPM1D, PPM1L, PPP1CA, PPP1CB, PPP1R12A, PPP1R7, PPP1R8, PPP1R9A, PPP1R9B, PPP2R1A,
PPP2R1B, PPP3CA, PPP3CB, PPP3CC, PPP4C, PPT1, PPT2, PRAME, PRCP, PRDX1, PRDX2, PREP, PREX2, PRKAA1, PRKAA2, PRKACA, PRKAR1A, PRKCA, PRKCD, PRKCE, PRKCZ, PRKD1, PRKG1, PRKN, PRKX,
PRLR, PRMT1, PRMT5, PRMT6, PRMT8, PROC, PRODH, PROM1, PRPF8, PRPH, PRRT2, PRSS3, PRSS8, PRTN3, PSEN1, PSENEN, PSMD4, PSME3, PTEN, PTGDS, PTGES, PTGIS, PTGS2, PTK2, PTK2B,
PTK6, PTP4A3, PTPN1, PTPN11, PTPN13, PTPN14, PTPN2, PTPN22, PTPN9, PTPRC, PTPRF, PTPRJ, PTPRO, PTPRT, PTPRU, PTPRZ1, PXDN, PXN, QPCT, QSOX1, QTRT1, RAB35, RAC1, RAD51, RAF1,
RAG1, RANBP9, RAPGEF1, RASA1, RB1CC1, RBBP8, RBP4, RCE1, RECQL, RECQL4, RET, RETN, RHBDL2, RHEB, RHO, RHOA, RHOC, RICTOR, RIOK1, RIPK2, RLBP1, RN7SK, RNASEH1, RNASEK, RNASEL,
RNF111, RNF4, RNPEP, RORA, RPA1, RPL29, RPLP2, RPS15, RPS27, RPS3, RPS6KA1, RPS6KB1, RPTOR, RRM2B, RTN4, S100A10, SAMHD1, SCARB1, SCN1B, SCN2B, SCN5A, SCRIB, SCTR, SDF2L1, SDS,
SEL1L, SELPLG, SEM1, SEMA3A, SENP1, SENP2, SENP6, SERPINA1, SERPINA3, SERPINE1, SERPINF2, SET, SETD7, SFPQ, SGK1, SH3RF1, SHC1, SHC3, SHH, SIAH1, SIRT1, SIRT2, SIRT3, SIRT4, SIRT6,
SKAP2, SKP1, SKP2, SLBP, SLC10A1, SLC10A2, SLC11A2, SLC12A3, SLC13A2, SLC13A3, SLC15A1, SLC15A2, SLC16A2, SLC16A3, SLC16A7, SLC18A2, SLC19A1, SLC19A3, SLC1A1, SLC1A2, SLC20A1, SLC20A2, SLC22A1, SLC22A2, SLC22A3,
SLC22A4, SLC22A5, SLC22A6, SLC22A7, SLC22A8, SLC23A1, SLC23A2, SLC25A15, SLC25A2, SLC25A32, SLC26A1, SLC28A1, SLC2A1, SLC2A4, SLC2A7, SLC35A1, SLC35D2, SLC37A4, SLC40A1, SLC46A1, SLC47A1, SLC47A2, SLC4A1, SLC4A4, SLC5A1,
SLC5A4, SLC6A11, SLC6A13, SLC6A14, SLC6A15, SLC6A17, SLC6A2, SLC6A3, SLC6A4, SLC6A8, SLC7A1, SLC7A11, SLCO1A2, SLCO1B1, SLCO1B3, SLCO1C1, SLCO4C1, SMARCAL1, SMARCC1, SMC1A, SMTNL2, SMURF1, SMYD2, SMYD3, SNAP25,
SNCA, SNCG, SNRNP200, SNRPD3, SNX9, SOAT1, SOAT2, SORBS2, SORBS3, SP1, SPAG11B, SPHK1, SPIN1, SPOP, SPP1, SPPL2A, SPPL2B, SPPL2C, SPPL3, SPRED1, SPRY2, SPTAN1, SRC, SRMS, SRPK1,
SRPK2, SRR, SSTR5, SSU72, ST13, ST14, ST6GAL1, ST6GALNAC2, ST6GALNAC3, ST6GALNAC6, ST8SIA4, STAM, STAM2, STAT1, STAT3, STAT6, STIM1, STK11, STK25, STK4, STRADA, STUB1, SUDS3, SULT1A1, SULT1A3,
SULT2A1, SULT2B1, SUMO1, SUOX, SUZ12, SVIL, SYK, SYN3, SYNCRIP, SYNE1, SYVN1, TACC1, TAFAZZIN, TAOK1, TAOK2, TAP1, TAP2, TARDBP, TBK1, TBX3, TCF3, TCF7L2, TDG, TDO2, TDP1,
TERF1, TERF2, TERT, TFRC, TGM1, TGM2, TGM6, TGS1, THBD, THOP1, TICAM1, TK1, TLR2, TLR4, TMPRSS6, TNC, TNF, TNFRSF8, TNFSF10, TNFSF13, TNFSF13B, TNK2, TNPO2, TOB1, TOMM20,
TOMM22, TOP1, TOP2A, TOP2B, TOR1A, TP53, TPH1, TPMT, TPP1, TPSAB1, TPST2, TRAF1, TRAF3IP2, TRAF6, TRAK1, TRIM28, TRIM33, TRNT1, TRPA1, TRPV6, TSG101, TTK, TWNK, TXNDC16, TXNRD1,
TXNRD2, TYK2, TYMP, TYMS, TYR, UBC, UBD, UBE2C, UBE2D3, UBE2I, UBE2K, UBE2L3, UBE2N, UBE2S, UBE2V1, UBE3C, UBR5, UBXN7, UCHL3, UCK1, UCP3, UGGT1, UGT1A, UGT1A1, UGT1A3,
UGT1A4, UGT1A6, UGT1A9, UGT2B10, UGT2B15, UGT2B7, UHMK1, ULK1, UNG, UPP2, USE1, USP10, USP15, USP17L9P, USP2, USP22, USP36, USP37, USP5, USP7, VAMP2, VASP, VCAM1, VCP, VEGFA,
VHL, VIM, VKORC1, VPS33B, VPS4A, VTA1, VWF, WARS1, WASF2, WDR5, WDR6, WDR77, WNK1, WNK4, WRN, WWC1, XDH, XIAP, XPA, XPC, XPNPEP2, XPO1, XRCC5, XRCC6, YKT6,
YWHAZ, YY1, ZCCHC8, ZDHHC2, ZEB1, ZWINT

Gene list: substrate
A substrate is the surface on which material, such as an organism, is grown or attached. (Experimental Factor Ontology, EFO_0005061)
